Disease: meningitis
Species: Xenopus tropicalis
Database: Alliance of Genome Resources disease annotations
Description: A central nervous system disease that is characterized by an inflammation of the pia-arachnoid meninges. It can be caused by growth of bacteria, fungi, or parasites within the subarachnoid space or by the growth of bacteria or viruses within the meningeal or ependymal cells.
Identifier: DOID:9471
Synonyms: meningitides; pachymeningitides; pachymeningitis
Parent terms: is a central nervous system disease; is a Inflammation
Child terms with annotated genes: meningoencephalitis (1); fungal meningitis (3); bacterial meningitis (38)
Evidence codes: IEA electronic annotation

Associated genes (8):
- hcn1 (hyperpolarization activated cyclic nucleotide gated potassium channel 1): marker via orthology, IEA based on Hcn1 (Rno)
- hcn2 (hyperpolarization activated cyclic nucleotide gated potassium channel 2): marker via orthology, IEA based on Hcn2 (Rno)
- igf2 (insulin like growth factor 2): marker via orthology, IEA based on IGF2 (Hsa)
- LOC100490385 (glutathione S-transferase P 1): marker via orthology, IEA based on GSTP1 (Hsa)
- LOC101730710 (glutathione S-transferase P 1): marker via orthology, IEA based on GSTP1 (Hsa)
- LOC101731336 (urokinase plasminogen activator surface receptor-like): marker via orthology, IEA based on PLAUR (Hsa)
- LOC101731406 (urokinase plasminogen activator surface receptor-like): marker via orthology, IEA based on PLAUR (Hsa)
- LOC116412419 (uncharacterized transmembrane protein DDB_G0289901-like): marker via orthology, IEA based on PLAUR (Hsa)

Further genes annotated to more specific terms (42):
- rela (RELA proto-oncogene, NF-kB subunit)
- lgals3 (lectin, galactoside-binding, soluble, 3)
- irak4 (interleukin 1 receptor associated kinase 4)
- cxcl2 (C-X-C motif chemokine ligand 2)
- bdnf (brain-derived neurotrophic factor)
- LOC100494223 (protein S100-B)
- LOC116406860 (Fc receptor-like protein 3)
- tnf (tumor necrosis factor)
- parp1 (poly(ADP-ribose) polymerase 1)
- mmp13l (matrix metallopeptidase 13 (collagenase 3) like)
- aif1l (allograft inflammatory factor 1-like)
- ache (acetylcholinesterase (Cartwright blood group))
- fcrlb (Fc receptor like B)
- cd274 (CD274 molecule)
- marco (macrophage receptor with collagenous structure)
- crp.1 (C-reactive protein, pentraxin-related, gene 1)
- LOC101732654 (protegrin-3-like)
- LOC116406858 (high affinity immunoglobulin gamma Fc receptor I-like)
- fcrla (high affinity immunoglobulin gamma Fc receptor I)
- tlr2 (toll like receptor 2)
- mmp9.2 (matrix metallopeptidase 9 gene 2)
- LOC100494132 (Fc receptor-like protein 6)
- il6 (interleukin 6)
- fcgr1 (Fc receptor, IgG, high affinity I)
- apcs.3 (amyloid P component, serum gene 1)
- pdcd1 (programmed cell death 1)
- lgals9 (galectin 9)
- ngf (nerve growth factor)
- ntrk2 (neurotrophic receptor tyrosine kinase 2)
- cysltr1 (cysteinyl leukotriene receptor 1)
- mmp2 (matrix metallopeptidase 2)
- XB5960289 (provisional ortholog of Fc receptor like 4)
- il4r (interleukin 4 receptor)
- LOC100494295 (cholinesterase)
- LOC105948365 (uncharacterized LOC105948365)
- bche (butyrylcholinesterase)
- adam17 (ADAM metallopeptidase domain 17)
- apcs.2 (amyloid P component, serum, gene 2)
- mbl2 (mannose binding lectin 2)
- LOC100494460 (Fc receptor-like protein 2)
- LOC100485927 (toll-like receptor 2 type-2)
- crp.2 (C-reactive protein, pentraxin-related, gene 2)
